Adipose - Visceral (Omentum) Female 50-59
Homo sapiens, Enrichr library GTEx Tissues V8 2023

Set type: genes expressed above or below average in a tissue or tissue sample
Resource: https://gtexportal.org/home/

Up-regulated or higher (100):
- NWD2 (NACHT and WD repeat domain containing 2)
- MSLN (mesothelin)
- SERPINE3 (serpin family E member 3)
- SIGLEC1 (sialic acid binding Ig like lectin 1)
- PRRT4 (proline rich transmembrane protein 4)
- FGF10 (fibroblast growth factor 10)
- FAM110D (family with sequence similarity 110 member D)
- LYVE1 (lymphatic vessel endothelial hyaluronan receptor 1)
- SPAAR (small regulatory polypeptide of amino acid response)
- GAS1 (growth arrest specific 1)
- CCNL1 (cyclin L1)
- PPP1R15B (protein phosphatase 1 regulatory subunit 15B)
- PROCR (protein C receptor)
- MUC16 (mucin 16, cell surface associated)
- OR52N5 (olfactory receptor family 52 subfamily N member 5)
- PIM1 (Pim-1 proto-oncogene, serine/threonine kinase)
- KDR (kinase insert domain receptor)
- TIE1 (tyrosine kinase with immunoglobulin like and EGF like domains 1)
- MEDAG (mesenteric estrogen dependent adipogenesis)
- CD300LG (CD300 molecule like family member g)
- SLC19A3 (solute carrier family 19 member 3)
- PLXNA4 (plexin A4)
- BTNL9 (butyrophilin like 9)
- AIFM2 (AIF family member 2, ferroptosis suppressor)
- ALDH1A3 (aldehyde dehydrogenase 1 family member A3)
- AQP7 (aquaporin 7)
- AGPAT2 (1-acylglycerol-3-phosphate O-acyltransferase 2)
- AKAP12 (A-kinase anchoring protein 12)
- ADAMTS15 (ADAM metallopeptidase with thrombospondin type 1 motif 15)
- GNAT3 (G protein subunit alpha transducin 3)
- LRRN4 (leucine rich repeat neuronal 4)
- FOLR2 (folate receptor beta)
- IL10 (interleukin 10)
- TMEM88 (transmembrane protein 88)
- SLC7A10 (solute carrier family 7 member 10)
- GPBAR1 (G protein-coupled bile acid receptor 1)
- CPXM1 (carboxypeptidase X, M14 family member 1)
- VWF (von Willebrand factor)
- MT1E (metallothionein 1E)
- DCUN1D3 (defective in cullin neddylation 1 domain containing 3)
- SOCS3 (suppressor of cytokine signaling 3)
- OR52N1 (olfactory receptor family 52 subfamily N member 1)
- OR2B11 (olfactory receptor family 2 subfamily B member 11)
- PLAU (plasminogen activator, urokinase)
- SRPX (sushi repeat containing protein X-linked)
- SOX17 (SRY-box transcription factor 17)
- RARRES1 (retinoic acid receptor responder 1)
- VSIG4 (V-set and immunoglobulin domain containing 4)
- MAP3K8 (mitogen-activated protein kinase kinase kinase 8)
- MEST (mesoderm specific transcript)
- SRPX2 (sushi repeat containing protein X-linked 2)
- MMP19 (matrix metallopeptidase 19)
- PDPN (podoplanin)
- ARHGEF15 (Rho guanine nucleotide exchange factor 15)
- UPK3B (uroplakin 3B)
- LXN (latexin)
- ADIPOQ (adiponectin, C1Q and collagen domain containing)
- ADAMTS4 (ADAM metallopeptidase with thrombospondin type 1 motif 4)
- PNPLA2 (patatin like domain 2, triacylglycerol lipase)
- GPR4 (G protein-coupled receptor 4)
- CH25H (cholesterol 25-hydroxylase)
- FAM89A (family with sequence similarity 89 member A)
- F13A1 (coagulation factor XIII A chain)
- DLC1 (DLC1 Rho GTPase activating protein)
- EDNRB (endothelin receptor type B)
- F8 (coagulation factor VIII)
- MYC (MYC proto-oncogene, bHLH transcription factor)
- NMB (neuromedin B)
- ADAMTS9 (ADAM metallopeptidase with thrombospondin type 1 motif 9)
- HAS1 (hyaluronan synthase 1)
- CLEC10A (C-type lectin domain containing 10A)
- PPARG (peroxisome proliferator activated receptor gamma)
- MRC1 (mannose receptor C-type 1)
- MT1A (metallothionein 1A)
- GYG2 (glycogenin 2)
- PLTP (phospholipid transfer protein)
- FZD4 (frizzled class receptor 4)
- CDC42EP4 (CDC42 effector protein 4)
- ADGRL4 (adhesion G protein-coupled receptor L4)
- WNT11 (Wnt family member 11)
- ITLN1 (intelectin 1)
- LPL (lipoprotein lipase)
- PRKAR2B (protein kinase cAMP-dependent type II regulatory subunit beta)
- CCDC71L (coiled-coil domain containing 71 like)
- MGST1 (microsomal glutathione S-transferase 1)
- GFPT2 (glutamine--fructose-6-phosphate transaminase 2)
- TMEM132C (transmembrane protein 132C)
- TSHZ2 (teashirt zinc finger homeobox 2)
- CD93 (CD93 molecule)
- RBP7 (retinol binding protein 7)
- TIMP4 (TIMP metallopeptidase inhibitor 4)
- FABP4 (fatty acid binding protein 4)
- ALOX15 (arachidonate 15-lipoxygenase)
- APOLD1 (apolipoprotein L domain containing 1)
- MT1M (metallothionein 1M)
- NOTCH4 (notch receptor 4)
- CD209 (CD209 molecule)
- DUSP6 (dual specificity phosphatase 6)
- SMIM3 (small integral membrane protein 3)
- CD36 (CD36 molecule (CD36 blood group))
